Organism: Mus musculus
Source: Alliance of Genome Resources disease annotations
Evidence codes: IEA electronic annotation

Associated genes (42):
- Mif (macrophage migration inhibitory factor (glycosylation-inhibiting factor)): implicated via orthology, IEA based on Mif (Rno)
- Mapk14 (mitogen-activated protein kinase 14): marker via orthology, IEA based on Mapk14 (Rno)
- Bax (BCL2-associated X protein): marker via orthology, IEA based on Bax (Rno)
- Ccl2 (C-C motif chemokine ligand 2): marker via orthology, IEA based on Ccl2 (Rno)
- Cd40lg (CD40 ligand): implicated via orthology, IEA based on Cd40lg (Rno)
- Tnf (tumor necrosis factor): marker via orthology, IEA based on Tnf (Rno)
- Ccl5 (C-C motif chemokine ligand 5): marker via orthology, IEA based on Ccl5 (Rno)
- Mapk8 (mitogen-activated protein kinase 8): marker via orthology, IEA based on Mapk8 (Rno)
- Agt (angiotensinogen): marker via orthology, IEA based on Agt (Rno)
- Rapgef1 (Rap guanine nucleotide exchange factor (GEF) 1): marker via orthology, IEA based on Rapgef1 (Rno)
- Il1rn (interleukin 1 receptor antagonist): implicated via orthology, IEA based on Il1rn (Rno)
- Agtr1a (angiotensin II receptor, type 1a): marker via orthology, IEA based on Agtr1a (Rno)
- Ccl17 (C-C motif chemokine ligand 17): marker via orthology, IEA based on Ccl17 (Rno)
- Csf1r (colony stimulating factor 1 receptor): implicated via orthology, IEA based on Csf1r (Rno)
- Selp (selectin, platelet): implicated via orthology, IEA based on Selp (Rno)
- Il17a (interleukin 17A): implicated via orthology, IEA based on Il17a (Rno)
- Cd80 (CD80 antigen): implicated via orthology, IEA based on Cd80 (Rno)
- Pdcd1 (programmed cell death 1): marker via orthology, IEA based on Pdcd1 (Rno)
- Clu (clusterin): marker via orthology, IEA based on Clu (Rno)
- Nos2 (nitric oxide synthase 2, inducible): marker via orthology, IEA based on Nos2 (Rno)
- Il1b (interleukin 1 beta): marker via orthology, IEA based on Il1b (Rno)
- Cx3cl1 (C-X3-C motif chemokine ligand 1): marker via orthology, IEA based on Cx3cl1 (Rno)
- Cxcl12 (C-X-C motif chemokine ligand 12): marker via orthology, IEA based on Cxcl12 (Rno)
- Il4 (interleukin 4): implicated via orthology, IEA based on Il4 (Rno)
- Il10 (interleukin 10): implicated via orthology, IEA based on Il10 (Rno)
- Ptk2b (PTK2 protein tyrosine kinase 2 beta): marker via orthology, IEA based on Ptk2b (Rno)
- Ccl4 (C-C motif chemokine ligand 4): marker via orthology, IEA based on Ccl4 (Rno)
- H2-Eb2 (histocompatibility 2, class II antigen E beta2): implicated via orthology, IEA based on HLA-DRB1 (Hsa)
- Mmp12 (matrix metallopeptidase 12): marker via orthology, IEA based on Mmp12 (Rno)
- Slit2 (slit guidance ligand 2): marker via orthology, IEA based on Slit2 (Rno)
- Fcgr4 (Fc receptor, IgG, low affinity IV): implicated via orthology, IEA based on FCGR3A (Hsa)
- Xcl1 (chemokine (C motif) ligand 1): marker via orthology, IEA based on Xcl1 (Rno)
- H2-Eb1 (histocompatibility 2, class II antigen E beta): implicated via orthology, IEA based on HLA-DRB1 (Hsa)
- Syk (spleen tyrosine kinase): implicated via orthology, IEA based on Syk (Rno)
- Dusp1 (dual specificity phosphatase 1): marker via orthology, IEA based on Dusp1 (Rno)
- Cx3cr1 (C-X3-C motif chemokine receptor 1): marker via orthology, IEA based on Cx3cr1 (Rno)
- Csf1 (colony stimulating factor 1 (macrophage)): implicated via orthology, IEA based on Csf1 (Rno)
- Mmp14 (matrix metallopeptidase 14 (membrane-inserted)): marker via orthology, IEA based on Mmp14 (Rno)
- Ctla4 (cytotoxic T-lymphocyte-associated protein 4): implicated via orthology, IEA based on CTLA4 (Hsa)
- Bcl2 (B cell leukemia/lymphoma 2): marker via orthology, IEA based on Bcl2 (Rno)
- Itga4 (integrin alpha 4): implicated via orthology, IEA based on Itga4 (Rno)
- Pf4 (platelet factor 4): marker via orthology, IEA based on Pf4 (Rno)

Disease: anti-basement membrane glomerulonephritis
A Goodpasture syndrome that is characterized by damage to only kidney capillaries.
Identifier: DOID:4780
Synonyms: anti-GBM glomerulonephritis; anti-GBM nephritis; anti-glomerular basement membrane glomerulonephritis
Parent terms: is a glomerulonephritis; is a Goodpasture syndrome
